# GOMF_RDNA_BINDING

Organism: Mus musculus
Source: MSigDB 2026.2.Mm, GO molecular function

rDNA binding

Members (9):
- Alkbh2 (alkB homolog 2, alpha-ketoglutarate-dependent dioxygenase)
- Bend3 (BEN domain containing 3)
- Bnc1 (basonuclin zinc finger protein 1)
- Bnc2 (basonuclin zinc finger protein 2)
- Dhx33 (DEAH-box helicase 33)
- Gtf3c2 (general transcription factor IIIC, polypeptide 2, beta)
- Macroh2a1 (macroH2A.1 histone)
- Maf1 (MAF1 homolog, negative regulator of RNA polymerase III)
- Mtor (mechanistic target of rapamycin kinase)

Exact source: GO:0000182
